CAPG (Homo sapiens): relations recorded in curated interaction databases

CAPG interacts with ACTA1 (IntAct) [PMID 16977317]; ADK (BioGRID) [PMID 26344197]; APEX1 (BioGRID) [PMID 28986522]; BMI1 (IntAct/BioGRID) [PMID 34316702]; BRD4 (BioGRID) [PMID 32416067]; CCDC88A (BioGRID) [PMID 26496610]; CCNYL1 (IntAct/BioGRID) [PMID 28514442, 33961781]; CDC5L (IntAct/BioGRID) [PMID 20467437]; CDH1 (BioGRID) [PMID 25468996]; CDK15 (IntAct/BioGRID) [PMID 28514442, 33961781]; CFL1 (BioGRID) [PMID 26344197]; CMBL (BioGRID) [PMID 35831314]; CRIP1 (BioGRID) [PMID 26344197]; DAZAP1 (BioGRID) [PMID 26344197]; DDX19B (IntAct/BioGRID) [PMID 26186194, 28514442]; DNAJC11 (BioGRID) [PMID 26496610]; ETFB (BioGRID) [PMID 26344197]; FAM24B (BioGRID) [PMID 33961781]; FCF1 (BioGRID) [PMID 33961781]; FOXC1 (BioGRID) [PMID 34551306]; FUBP1 (BioGRID) [PMID 26344197]; GOT1 (BioGRID) [PMID 33961781]; HCN1 (BioGRID) [PMID 33961781]; HDAC9 (BioGRID) [PMID 33961781]; HMGN2 (IntAct/BioGRID) [PMID 30021884].
CAPG interacts with HSPA8 (IntAct/BioGRID) [PMID 28514442, 33961781]; KHDRBS2 (IntAct/BioGRID) [PMID 28514442, 33961781]; KIF21B (BioGRID) [PMID 26496610]; KLHL11 (BioGRID) [PMID 33961781]; MIF (BioGRID) [PMID 26344197]; NCAPH (HPRD) [PMID 9160743]; NEK8 (IntAct/BioGRID) [PMID 32707033]; OAZ3 (BioGRID) [PMID 33961781]; OR2A4 (BioGRID) [PMID 33961781]; PIR (BioGRID) [PMID 26344197]; PPIA (BioGRID) [PMID 35831314]; PPP2R2B (BioGRID) [PMID 33961781]; PRDX6 (BioGRID) [PMID 26344197]; RAB11A (BioGRID) [PMID 37232246]; RAB25 (BioGRID) [PMID 37232246]; RAB4A (BioGRID) [PMID 37232246]; RANBP9 (BioGRID) [PMID 35833506]; RIGI (BioGRID) [PMID 32513696]; SETMAR (BioGRID) [PMID 33961781]; SIAH1 (IntAct/BioGRID) [PMID 25416956]; SLC2A2 (BioGRID) [PMID 33961781]; SMAD4 (BioGRID) [PMID 31932471]; SNW1 (IntAct/BioGRID) [PMID 20467437]; SNX3 (BioGRID) [PMID 26344197]; SOX2 (BioGRID) [PMID 34732716].
CAPG interacts with SPRED1 (IntAct) [PMID 32814053]; SRRT (BioGRID) [PMID 33961781]; ST6GALNAC6 (BioGRID) [PMID 33961781]; STX17 (BioGRID) [PMID 33961781]; TBC1D22B (IntAct/BioGRID) [PMID 28514442, 33961781]; TKT (BioGRID) [PMID 26344197]; TP53 (BioGRID) [PMID 18307271]; TREX2 (BioGRID) [PMID 33961781]; TRIM67 (BioGRID) [PMID 36215168]; TRUB1 (BioGRID) [PMID 33961781]; TSC1 (IntAct) [PMID 32814053]; UFC1 (BioGRID) [PMID 26344197]; UFM1 (BioGRID) [PMID 26344197]; VCP (BioGRID) [PMID 35562734]; ZSCAN20 (IntAct/BioGRID) [PMID 26186194, 28514442, 33961781].
CAPG is in a complex with PRMT5 (CORUM) [PMID 29721098].